Organism: Mus musculus
Source: miEAA, GO Annotations indirect mature

microRNAs (1):
- mmu-miR-15a-5p

microRNA set: ubiquinone biosynthetic process via 3,4-dihydroxy-5-polyprenylbenzoate (GO:0032194)
